# ATP7A

Organism: Homo sapiens
Source: miEAA, miRTarBase mature

microRNAs (30):
- hsa-miR-5580-3p
- hsa-miR-3924
- hsa-miR-32-5p
- hsa-miR-3065-5p
- hsa-miR-297
- hsa-miR-4501
- hsa-miR-92b-3p
- hsa-miR-5688
- hsa-miR-511-3p
- hsa-miR-5011-5p
- hsa-miR-122-5p
- hsa-miR-567
- hsa-miR-92a-3p
- hsa-miR-6867-5p
- hsa-miR-7-2-3p
- hsa-miR-3529-3p
- hsa-miR-1277-5p
- hsa-miR-148b-3p
- hsa-miR-5583-3p
- hsa-miR-320a-3p
- hsa-miR-4517
- hsa-miR-335-5p
- hsa-miR-9-5p
- hsa-miR-7-1-3p
- hsa-miR-1257
- hsa-miR-190a-3p
- hsa-miR-493-5p
- hsa-miR-223-5p
- hsa-miR-495-3p
- hsa-miR-5579-5p
